gemcitabine pharmacokinetics pathway
Homo sapiens, Rat Genome Database Pathway Ontology annotations

The pathway of processing - absorption, distribution, metabolism or elimination of gemcitabine. Gemcitabine is a cytidine analogue administered as a prodrug for the treatment of certain cancers. The diphosphate form is an inhibitor of ribonucleotide reductases, essential enzymes of deoxyribonucleotide synthesis. Genetic variations can result in changes in the availability of the drug.

Identifier: PW:0000759
Parent terms: is a gemcitabine pathway
Evidence codes: EXP inferred from experiment

Genes annotated directly: EXP from SMPDB (13):
- CMPK1 (cytidine/uridine monophosphate kinase 1)
- CTPS1 (CTP synthase 1)
- DCK (deoxycytidine kinase)
- DCTD (dCMP deaminase)
- NME1 (NME/NM23 nucleoside diphosphate kinase 1)
- NT5C (5', 3'-nucleotidase, cytosolic)
- RRM1 (ribonucleotide reductase catalytic subunit M1)
- RRM2 (ribonucleotide reductase regulatory subunit M2)
- RRM2B (ribonucleotide reductase regulatory TP53 inducible subunit M2B)
- SLC28A1 (solute carrier family 28 member 1)
- SLC28A3 (solute carrier family 28 member 3)
- SLC29A1 (solute carrier family 29 member 1 (Augustine blood group))
- TYMS (thymidylate synthetase)
